# MP_ABNORMAL_INTERLEUKIN_1_SECRETION

Organism: Mus musculus
Source: MSigDB 2026.2.Mm, Mammalian Phenotype Ontology

anomaly in the production or release of a soluble factor produced by monocytes, macrophages and other cells, which activates T-lymphocytes and potentiates their response to mitogens or antigens

Members (106):
- Atg16l1 (autophagy related 16 like 1)
- Vdr (vitamin D (1,25-dihydroxyvitamin D3) receptor)
- Ptgdr (prostaglandin D receptor)
- Birc3 (baculoviral IAP repeat-containing 3)
- Drd2 (dopamine receptor D2)
- Ccr4 (C-C motif chemokine receptor 4)
- Serpinb1a (serine (or cysteine) peptidase inhibitor, clade B, member 1a)
- Nlrp1a (NLR family, pyrin domain containing 1A)
- Il1a (interleukin 1 alpha)
- Dpp3 (dipeptidylpeptidase 3)
- C9 (complement component 9)
- Zc3h12a (zinc finger CCCH type containing 12A)
- Nek7 (NIMA (never in mitosis gene a)-related expressed kinase 7)
- Nlrp3 (NLR family, pyrin domain containing 3)
- Cd209b (CD209b antigen)
- B3gnt2 (UDP-GlcNAc:betaGal beta-1,3-N-acetylglucosaminyltransferase 2)
- Il1b (interleukin 1 beta)
- Ly96 (lymphocyte antigen 96)
- Pycard (PYD and CARD domain containing)
- Atm (ataxia telangiectasia mutated)
- Cd300lf (CD300 molecule like family member F)
- Brcc3 (BRCA1/BRCA2-containing complex, subunit 3)
- Blk (Blk proto-oncogene, Src family tyrosine kinase)
- Il19 (interleukin 19)
- Tnfaip8l2 (tumor necrosis factor, alpha-induced protein 8-like 2)
- Lacc1 (laccase domain containing 1)
- Pcsk1 (proprotein convertase subtilisin/kexin type 1)
- Gnai2 (G protein subunit alpha i2)
- Ms4a7 (membrane-spanning 4-domains, subfamily A, member 7)
- Rora (RAR-related orphan receptor alpha)
- Nfkb1 (nuclear factor of kappa light polypeptide gene enhancer in B cells 1, p105)
- Vsig4 (V-set and immunoglobulin domain containing 4)
- Gbp5 (guanylate binding protein 5)
- Gsdmd (gasdermin D)
- Cxcl5 (C-X-C motif chemokine ligand 5)
- Mapk3 (mitogen-activated protein kinase 3)
- Pink1 (PTEN induced putative kinase 1)
- Mapkapk2 (MAP kinase-activated protein kinase 2)
- Lcp1 (lymphocyte cytosolic protein 1)
- Mbtps1 (membrane-bound transcription factor peptidase, site 1)
- Gpr65 (G-protein coupled receptor 65)
- Socs2 (suppressor of cytokine signaling 2)
- Stat1 (signal transducer and activator of transcription 1)
- Slc37a2 (solute carrier family 37 (glycerol-3-phosphate transporter), member 2)
- Mtdh (metadherin)
- Abcg1 (ATP binding cassette subfamily G member 1)
- Aim2 (absent in melanoma 2)
- Il33 (interleukin 33)
- Ddx46 (DEAD box helicase 46)
- Tlr5 (toll-like receptor 5)
- Ifnb1 (interferon beta 1, fibroblast)
- Cd200r1 (CD200 receptor 1)
- Mir146 (microRNA 146)
- Mmp7 (matrix metallopeptidase 7)
- Cd44 (CD44 antigen)
- Pilrb1 (paired immunoglobin-like type 2 receptor beta 1)
- Il17b (interleukin 17B)
- Map3k8 (mitogen-activated protein kinase kinase kinase 8)
- Ncoa3 (nuclear receptor coactivator 3)
- Socs4 (suppressor of cytokine signaling 4)
- Spink7 (serine peptidase inhibitor, Kazal type 7 (putative))
- Nlrp1b (NLR family, pyrin domain containing 1B)
- Il25 (interleukin 25)
- Bpifa1 (BPI fold containing family A, member 1)
- Mus81 (MUS81 structure-specific endonuclease subunit)
- Usp13 (ubiquitin specific peptidase 13 (isopeptidase T-3))
- Nfkbib (nuclear factor of kappa light polypeptide gene enhancer in B cells inhibitor, beta)
- Ccl2 (C-C motif chemokine ligand 2)
- Nucb2 (nucleobindin 2)
- Nod2 (nucleotide-binding oligomerization domain containing 2)
- Ccr5 (C-C motif chemokine receptor 5)
- Casp4 (caspase 4, apoptosis-related cysteine peptidase)
- P2rx7 (purinergic receptor P2X, ligand-gated ion channel, 7)
- Sh3yl1 (Sh3 domain YSC-like 1)
- Clec4n (C-type lectin domain family 4, member n)
- Cul5 (cullin 5)
- Abhd16a (abhydrolase domain containing 16A)
- Sstr4 (somatostatin receptor 4)
- Casp12 (caspase 12)
- Pik3cg (phosphatidylinositol-4,5-bisphosphate 3-kinase catalytic subunit gamma)
- Yod1 (YOD1 deubiquitinase)
- Nlrc4 (NLR family, CARD domain containing 4)
- Slfn8 (schlafen 8)
- Peli2 (pellino 2)
- Gfi1 (growth factor independent 1 transcription repressor)
- Myd88 (myeloid differentiation primary response gene 88)
- Fcer1g (Fc receptor, IgE, high affinity I, gamma polypeptide)
- Tnfaip8 (tumor necrosis factor, alpha-induced protein 8)
- Mefv (Mediterranean fever)
- Nlrx1 (NLR family member X1)
- Tlr2 (toll-like receptor 2)
- Slc15a4 (solute carrier family 15, member 4)
- Dusp1 (dual specificity phosphatase 1)
- Pi4ka (phosphatidylinositol 4-kinase alpha)
- Tlr4 (toll-like receptor 4)
- Muc2 (mucin 2)
- Ticam2 (TIR domain containing adaptor molecule 2)
- Pgam5 (phosphoglycerate mutase family member 5)
- Abraxas2 (BRISC complex subunit)
- Map4k1 (mitogen-activated protein kinase kinase kinase kinase 1)
- Nox4 (NADPH oxidase 4)
- Grn (granulin)
- Naip5 (NLR family, apoptosis inhibitory protein 5)
- Ifi44 (interferon-induced protein 44)
- Tax1bp1 (Tax1 (human T cell leukemia virus type I) binding protein 1)
- Acss2 (acyl-CoA synthetase short-chain family member 2)

Exact source: MP:0008650
